# regulation of melanocyte differentiation

Organism: Danio rerio
Source: Gene Ontology annotations
Aspect: biological process
Evidence codes: IMP mutant phenotype

Any process that modulates the frequency, rate or extent of melanocyte differentiation.

Genes annotated directly (5):
- ap3d1 (adaptor related protein complex 3 subunit delta 1): acts upstream of or within, IMP PMID:35816398
- ctbp2a (C-terminal binding protein 2a): acts upstream of or within, IMP PMID:21199918
- edn3b (endothelin 3b): acts upstream of or within, IMP PMID:39147717
- hipk2 (homeodomain interacting protein kinase 2): acts upstream of or within, IMP PMID:21199918
- mc2r (melanocortin 2 receptor): acts upstream of or within, IMP PMID:41639367

Further genes annotated to more specific terms (2):
- gdf6a (growth differentiation factor 6a)
- h2az2a (H2A.Z variant histone 2a)

Identifier: GO:0045634
Synonyms: regulation of melanophore differentiation
Parent terms: is a regulation of pigment cell differentiation
Regulates: regulates melanocyte differentiation
Child terms with annotated genes: negative regulation of melanocyte differentiation (1); positive regulation of melanocyte differentiation (1)
